# Helicoid peripapillary chorioretinal degeneration

Organism: Homo sapiens
Source: Orphanet rare diseases and associated genes

Helicoid peripapillary chorioretinal degeneration is a rare autosomal dominantly inherited chorioretinal degeneration disease, presenting at birth or infancy, characterized by progressive bilateral retinal and choroidal atrophy, appearing as lesions on the optic nerve and peripheral ocular fundus and leading to central vision loss. Congenital anterior polar cataracts are sometimes associated with this disease.

Associated genes (1):
- TEAD1 (TEA domain transcription factor 1): disease-causing germline mutation(s), PMID:15016762

Identifier: ORPHA:86813
Parent terms: is a Rare genetic isolated progressive predominantly chorioretinal disorder; is a Rare isolated progressive predominantly chorioretinal disorder
